Organism: Mus musculus
Source: Gene Ontology annotations
Aspect: biological process
Evidence codes: IBA biological aspect of ancestor; IDA direct assay; IEA electronic annotation; IMP mutant phenotype; ISO sequence orthology; ISS sequence or structural similarity; TAS traceable author statement

Genes annotated directly (17):
- Cav1 (caveolin 1, caveolae protein): acts upstream of or within, IMP PMID:11884617 | involved in, ISO
- Trpm4 (transient receptor potential cation channel, subfamily M, member 4): involved in, ISS; ISO
- Smad6 (SMAD family member 6): involved in, TAS PMID:20299672
- Smtnl1 (smoothelin-like 1): acts upstream of or within, IMP PMID:18310078 | involved in, IMP PMID:20634291
- Tbxa2r (thromboxane A2 receptor): involved in, IBA; ISO; IEA
- Avpr2 (arginine vasopressin receptor 2): involved in, IBA
- Avp (arginine vasopressin): involved in, IBA; ISO; IEA
- Avpr1b (arginine vasopressin receptor 1B): involved in, IBA
- Pdgfb (platelet derived growth factor subunit B): involved in, TAS PMID:20299672
- Fgb (fibrinogen beta chain): involved in, IEA; ISO
- Adra1d (adrenergic receptor, alpha 1d): involved in, IBA; ISO
- Dbh (dopamine beta hydroxylase): acts upstream of or within, IMP (positively regulates vasoconstriction) PMID:9139828
- Hrh1 (histamine receptor H1): involved in, IEA; ISO
- Hrh2 (histamine receptor H2): involved in, IEA
- F2r (coagulation factor II thrombin receptor): involved in, IDA (occurs in kidney vasculature) PMID:21859963; ISO
- Avpr1a (arginine vasopressin receptor 1A): involved in, IBA; ISO; IEA
- Oxtr (oxytocin receptor): involved in, IBA

Genes annotated directly: involved in, ISO (25):
- Ace (angiotensin I converting enzyme)
- Adra1a (adrenergic receptor, alpha 1a)
- Akt1 (Akt serine/threonine kinase 1)
- Alox5 (arachidonate 5-lipoxygenase)
- Cd38 (CD38 antigen)
- Chga (chromogranin A)
- Chrm3 (cholinergic receptor, muscarinic 3, cardiac)
- Egfr (epidermal growth factor receptor)
- Fga (fibrinogen alpha chain)
- Fgg (fibrinogen gamma chain)
- Gja1 (gap junction protein, alpha 1)
- Grk2 (G protein-coupled receptor kinase 2)
- Hmgcr (3-hydroxy-3-methylglutaryl-Coenzyme A reductase)
- Htr2c (5-hydroxytryptamine (serotonin) receptor 2C)
- Icam1 (intercellular adhesion molecule 1)
- Mgll (monoglyceride lipase)
- Npy1r (neuropeptide Y receptor Y1)
- Pde5a (phosphodiesterase 5A, cGMP-specific)
- Ptger3 (prostaglandin E receptor 3 (subtype EP3))
- Ptgs1 (prostaglandin-endoperoxide synthase 1)
- Ptgs2 (prostaglandin-endoperoxide synthase 2)
- Shc1 (src homology 2 domain-containing transforming protein C1)
- Trpv1 (transient receptor potential cation channel, subfamily V, member 1)
- Uts2r (urotensin 2 receptor)
- Wdr35 (WD repeat domain 35)

Genes annotated directly: involved in, ISO; IEA (11):
Abl1 Add3 Adra2c Casr Cysltr1 Faah Gja5 Htr2a Rbfox2 Tacr1 Tbxas1

Further genes annotated to more specific terms (3):
- Mylk (myosin, light polypeptide kinase)
- Oxgr1 (oxoglutarate (alpha-ketoglutarate) receptor 1)
- Rhoa (ras homolog family member A)

GO term: positive regulation of vasoconstriction
Any process that activates or increases the frequency, rate or extent of vasoconstriction.
Identifier: GO:0045907
Synonyms: up regulation of vasoconstriction; up-regulation of vasoconstriction; upregulation of vasoconstriction
Parent terms: is a regulation of vasoconstriction; is a positive regulation of multicellular organismal process
Regulates: positively regulates vasoconstriction
Child terms with annotated genes: positive regulation of vascular associated smooth muscle contraction (4)
